Organism: Homo sapiens
Source: DISEASES (Jensen lab), knowledge channel; confidence from 1 to 5

Genes annotated directly (1):
- NAGA (alpha-N-acetylgalactosaminidase): confidence 5, MedlinePlus

Term: Schindler disease
A lysosomal storage disease that has material basis in homozygous or compound heterozygous mutation in the NAGA gene on chromosome 22q13.2.
Identifier: DOID:0112317
Synonyms: Alpha-N-Acetylgalactosaminidase Deficiency; Alpha-Naga Deficiency; Lysosomal Alpha-N-Acetylgalactosaminidase Deficiency; Naga Deficiency
Parent terms: is a autosomal recessive disease; is a lysosomal storage disease
